Organism: Rattus norvegicus
Source: Gene Ontology annotations
Aspect: biological process
Evidence codes: IBA biological aspect of ancestor; IEA electronic annotation; ISO sequence orthology

Genes annotated directly (6):
- Gcm1 (glial cells missing transcription factor 1): acts upstream of or within, ISO | involved in, IBA
- Stk4 (serine/threonine kinase 4): acts upstream of or within, ISO | involved in, IEA
- Eomes (eomesodermin): involved in, IEA; ISO
- Stk3 (serine/threonine kinase 3): acts upstream of or within, ISO | involved in, IEA
- Krt8 (keratin 8): acts upstream of or within, ISO
- Krt19 (keratin 19): acts upstream of or within, ISO

Further genes annotated to more specific terms (25):
St14, E2f8, Palld, Grhl2, Nr2f2, Gjb5, Sox15, Fzd5, Cts8, Erf, Mdfi, Prdm1, Cts7, E2f7, Senp2, Spint2, Akt1, Plk4, Dnajb6, Hand1, Hectd1, Plg, Lif, Snai1, Ascl2

GO term: cell differentiation involved in embryonic placenta development
The process in which a relatively unspecialized cell acquires specialized features of the embryonic placenta.
Identifier: GO:0060706
Parent terms: is a developmental process involved in reproduction; is a cell differentiation; part of embryonic placenta development
Child terms with annotated genes: epithelial cell differentiation involved in embryonic placenta development (3); trophoblast giant cell differentiation (18); spongiotrophoblast differentiation (4); glycogen cell differentiation involved in embryonic placenta development (1); syncytiotrophoblast cell differentiation involved in labyrinthine layer development (2)
